Organism: Homo sapiens
Source: Harmonizome dataset TISSUES Curated Tissue Protein Expression Evidence Scores
Set type: tissue
Association: protein-tissue associations by integrating evidence from manual literature curation
Measurement: association by literature curation

Genes (13):
ATP2B1 CCL28 DBN1 DLX5 ITGA11 ITGA7 LRP5 MSX2 NAA15 OMD RUNX2 XRCC5 XRCC6

Gene set: preosteoblast
A mesenchymal cell that differentiates into an osteoblast. (BRENDA Tissue and Enzyme Source Ontology, BTO_0002051)
